streptomycin
Homo sapiens, DSigDB

Evidence: ChEMBL activity

Targets (1):
- EHMT2 (euchromatic histone lysine methyltransferase 2): Potency 17782.8 nM
